microRNA set: NLRP3 inflammasome complex assembly (GO:0044546)
Species: Homo sapiens
Database: miEAA, GO Annotations indirect mature

microRNAs (42):
hsa-miR-6749-3p, hsa-miR-100-5p, hsa-miR-6499-3p, hsa-miR-548aw, hsa-miR-6807-5p, hsa-miR-2276-5p, hsa-miR-1915-3p, hsa-miR-877-3p, hsa-miR-6765-5p, hsa-miR-193b-3p, hsa-miR-6884-5p, hsa-miR-7154-3p, hsa-miR-765, hsa-miR-527, hsa-miR-6894-5p, hsa-miR-4469, hsa-miR-518a-5p, hsa-miR-1225-3p, hsa-miR-3975, hsa-miR-223-3p, hsa-miR-17-3p, hsa-miR-1251-3p, hsa-miR-3135b, hsa-miR-642a-5p, hsa-miR-1304-5p,
hsa-miR-2467-5p, hsa-miR-3922-5p, hsa-miR-4753-5p, hsa-miR-561-5p, hsa-miR-193b-5p, hsa-miR-6515-3p, hsa-miR-6892-3p, hsa-miR-6764-5p, hsa-miR-1233-3p, hsa-miR-124-3p, hsa-miR-450b-5p, hsa-miR-485-5p, hsa-miR-766-5p, hsa-miR-676-5p, hsa-miR-3652, hsa-miR-3188, hsa-miR-4430
